Phenotype: Defective production of NFKB1-dependent cytokines
Species: Homo sapiens
Database: Human Phenotype Ontology gene annotations
Description: An impairment in the production by leukocytes of NFKB1-dependent cytokines such as tumor necrosis factor-alpha and interferon-alpha.
Identifier: HP:0011114
Parent terms: is a Abnormality of cytokine secretion

Genes with this phenotype in their diseases (1):
- NFKBIA (NFKB inhibitor alpha): ectodermal dysplasia and immunodeficiency 2 (OMIM:612132)
